Organism: Caenorhabditis elegans
Source: Gene Ontology annotations
Aspect: biological process
Evidence codes: IBA biological aspect of ancestor; IEA electronic annotation; IMP mutant phenotype; ISS sequence or structural similarity

Genes annotated directly (4):
- sav-1 (Protein salvador homolog 1): involved in, IEA
- epi-1 (Laminin-like protein epi-1): involved in, IMP PMID:10419689
- nst-1 (Guanine nucleotide-binding protein-like 3 homolog): involved in, ISS
- glh-4 (ATP-dependent RNA helicase glh-4): involved in, IMP PMID:10851135

Genes annotated directly: involved in, IBA (8):
- jun-1 (BZIP domain-containing protein;Transcription factor jun-1)
- aptf-1 (Transcription factor aptf-1)
- sta-1 (Signal transducer and activator of transcription 1)
- aptf-2 (Transcription factor aptf-2)
- aptf-3 (Transcription factor AP-2 C-terminal domain-containing protein)
- T12G3.2 (CULLIN_2 domain-containing protein;Protein kinase domain-containing protein)
- sta-2 (Signal transducer and activator of transcription b)
- aptf-4 (Transcription factor aptf-4)

Further genes annotated to more specific terms (36):
aak-1, apx-1, atx-2, chl-1, cul-1, cye-1, der-2, egl-15, fem-1, fem-3, fog-2, frk-1, gld-1, glp-1, hecd-1, hop-1, lag-2, let-23, let-60, let-756, lin-23, lmn-1, mab-5, mls-2, nfm-1,
pab-1, pop-1, puf-6, pvf-1, rnt-1, scrt-1, sel-8, skr-2, tipn-1, unc-62, uri-1

GO term: regulation of cell population proliferation
Any process that modulates the frequency, rate or extent of cell proliferation.
Identifier: GO:0042127
Parent terms: is a regulation of cellular process
Regulates: regulates cell population proliferation
Child terms with annotated genes: positive regulation of cell population proliferation (23); negative regulation of cell population proliferation (8); regulation of epithelial cell proliferation (2); regulation of stem cell proliferation (6); regulation of germ cell proliferation (10); regulation of neural precursor cell proliferation (1)
